Organism: Homo sapiens
Source: MSigDB 2026.2.Hs, GO biological process

Members (7):
- MLYCD (malonyl-CoA decarboxylase)
- ACACB (acetyl-CoA carboxylase beta)
- NUDT19 (nudix hydrolase 19)
- NUDT8 (nudix hydrolase 8)
- NUDT7 (nudix hydrolase 7)
- ACLY (ATP citrate lyase)
- ACACA (acetyl-CoA carboxylase alpha)

Gene list: GOBP_MALONYL_COA_METABOLIC_PROCESS
malonyl-CoA metabolic process
Exact source: GO:2001293
